# spermine catabolic process

Organism: Saccharomyces cerevisiae S288C
Source: Gene Ontology annotations
Aspect: biological process
Evidence codes: IGI genetic interaction; IMP mutant phenotype

The chemical reactions and pathways resulting in the breakdown of spermine, a polybasic amine found in human sperm, in ribosomes and in some viruses and involved in nucleic acid packaging.

Genes annotated directly (1):
- FMS1 (polyamine oxidase): involved in, IGI with SPE3 PMID:12586697; IMP PMID:12586697

Identifier: GO:0046208
Synonyms: spermine breakdown; spermine catabolism; spermine degradation
Parent terms: is a polyamine catabolic process; is a spermine metabolic process
